ganglionic eminence (part 2 of 4)
Mus musculus, Alliance of Genome Resources curated wild-type expression

Identifier: EMAPA:32665
Parent terms: part of telencephalon
Child terms with annotated genes: caudal ganglionic eminence (165); lateral ganglionic eminence (236); medial ganglionic eminence (268); ganglionic eminence mantle zone (61); ganglionic eminence marginal zone (18); ganglionic eminence subventricular zone (81); ganglionic eminence ventricular zone (102)
Aspect: anatomical structure

Genes expressed here, continued:
- Ctsd: (TS23, RNA in situ) PMID:16602821
- Dock3: (TS23, RNA in situ) PMID:16602821
- Ppp2cb: (TS23, RNA in situ) PMID:16602821
- Rbp4: (TS23, RNA in situ) PMID:16602821
- Etv6: (TS23, RNA in situ) PMID:16602821
- Hmgb2: (TS20, RNA in situ) PMID:20436479; (TS22, RNA in situ) PMID:21194568; 2 more
- Egr1: (TS23, RNA in situ) PMID:16602821
- Foxn4: (TS23, RNA in situ) PMID:16602821
- Trip6: (TS20, RNA in situ) PMID:20436479; (TS24, RNA in situ) PMID:20436479; 1 more
- Klc1: (TS23, RNA in situ) PMID:16602821
- Mm2pr: (TS23, RNA in situ) PMID:16602821
- Top2a: (TS22, RNA in situ) PMID:30635555
- Foxo3: (TS23, RNA in situ) PMID:16602821; (TS23, RNA in situ) PMID:19386638
- Ssbp3: (TS23, RNA in situ) PMID:16602821
- Trib3: (TS23, RNA in situ) PMID:16602821
- Ndufa13: (TS23, RNA in situ) PMID:16602821
- Gldc (glycine decarboxylase): (TS23, RNA in situ) PMID:16602821
- Prkcd: (TS23, RNA in situ) PMID:16602821
- Snhg1: (TS23, RNA in situ) PMID:16602821
- Bpifa2: (TS23, RNA in situ) PMID:16602821
- Gabrr2: (TS23, RNA in situ) PMID:16602821
- Meis1 (Meis homeobox 1): (TS23, RNA in situ) PMID:16602821
- Htr2c: (TS23, RNA in situ) PMID:16602821
- Cp: (TS23, RNA in situ) PMID:16602821
- Uso1: (TS23, RNA in situ) PMID:16602821
- Senp2: (TS23, RNA in situ) PMID:16602821
- Ndfip2: (TS23, RNA in situ) PMID:16602821
- Slc6a4: (TS23, RNA in situ) PMID:16602821
- Rrp8: (TS23, RNA in situ) PMID:16602821
- Nts: (TS23, RNA in situ) PMID:16602821
- Cpne5: (TS21, immunohistochemistry) PMID:18614158; (TS22, immunohistochemistry) PMID:18614158; 1 more
- Ppfibp1: (TS23, RNA in situ) PMID:16602821
- Grin2c: (TS23, RNA in situ) PMID:16602821
- Isl1: (TS24, RNA in situ) PMID:20436479; (TS20, RNA in situ) PMID:20436479; 2 more
- Nkain4: (TS23, RNA in situ) PMID:16602821
- Kera: (TS23, RNA in situ) PMID:16602821
- Lrp12: (TS23, RNA in situ) PMID:16602821
- Cort: (TS23, RNA in situ) PMID:16602821
- Ptger4 (prostaglandin E receptor 4 (subtype EP4)): (TS23, RNA in situ) PMID:16602821
- Hoxa9: (TS23, RNA in situ) PMID:16602821
- Chrna6: (TS23, RNA in situ) PMID:16602821
- Cdh11: (TS23, RNA in situ) PMID:16602821
- E2f4: (TS23, RNA in situ) PMID:16602821
- Gli2: (TS23, RNA in situ) PMID:16602821
- Daam2: (TS24, RNA in situ) PMID:15464228; (TS23, RNA in situ) PMID:15464228
- Tcf19: (TS20, RNA in situ) PMID:20436479; (TS24, RNA in situ) PMID:20436479; 1 more
- Elp4: (TS24, western) PMID:19185337
- Bhlhb9: (TS22, RNA in situ) PMID:20436479; (TS20, RNA in situ) PMID:20436479; 1 more
- Map2: (TS23, immunohistochemistry) PMID:9247261; (TS23, RNA in situ) PMID:16602821; 1 more
- S1pr3: (TS23, RNA in situ) PMID:16602821
- Calu: (TS23, RNA in situ) PMID:16602821
- Per2: (TS23, RNA in situ) PMID:16602821
- Dedd: (TS23, RNA in situ) PMID:16602821
- Gfra1: (TS24, RNA in situ) PMID:20436479; (TS20, RNA in situ) PMID:20436479; 1 more
- Cdc42ep1: (TS23, RNA in situ) PMID:16602821
- Astn1: (TS23, RNA in situ) PMID:16602821
- Ppp4r3b: (TS23, RNA in situ) PMID:16602821
- Srsf1: (TS23, RNA in situ) PMID:16602821
- Mir9-2hg: (TS22, RNA in situ) PMID:20436479; (TS20, RNA in situ) PMID:20436479; 1 more
- Cybrd1: (TS23, RNA in situ) PMID:16602821
- Pabpn1: (TS23, RNA in situ) PMID:16602821
- Mapk10: (TS23, RNA in situ) PMID:16602821
- Babam2: (TS23, RNA in situ) PMID:16602821
- 2410002F23Rik: (TS23, RNA in situ) PMID:16602821
- Il1rap: (TS20, RNA in situ) PMID:20436479; (TS24, RNA in situ) PMID:20436479; 1 more
- Dtx4: (TS23, RNA in situ) PMID:16602821
- Cdh8: (TS23, RNA in situ) PMID:16602821
- Adarb1: (TS23, RNA in situ) PMID:16602821
- Gabrg1: (TS23, RNA in situ) PMID:16602821
- Rnaseh1: (TS23, RNA in situ) PMID:16602821
- Dek: (TS22, RNA in situ) PMID:21194568
- Dhh: (TS23, RNA in situ) PMID:16602821
- Cryge: (TS23, RNA in situ) PMID:16602821
- Macroh2a1: (TS23, RNA in situ) PMID:16602821
- Ccnc: (TS23, RNA in situ) PMID:16602821
- Cacna1s: (TS23, RNA in situ) PMID:16602821
- Chrm2: (TS23, RNA in situ) PMID:16602821
- Gad2: (TS22, RNA in situ) PMID:20436479; (TS24, RNA in situ) PMID:20436479; 1 more
- Sema7a: (TS23, RNA in situ) PMID:16602821
- Rtn2: (TS23, RNA in situ) PMID:16602821
- Rarb: (TS21, RNA in situ) PMID:8199055; (TS23, RNA in situ) PMID:19386638
- Sstr1: (TS23, RNA in situ) PMID:16602821
- Cacng8: (TS23, RNA in situ) PMID:16602821
- A330009N23Rik (RIKEN cDNA A330009N23 gene): (TS23, RNA in situ) PMID:16602821
- Zer1: (TS23, RNA in situ) PMID:16602821
- Gpr37: (TS23, RNA in situ) PMID:16602821
- Sos1: (TS23, RNA in situ) PMID:16602821
- Sirt7: (TS23, RNA in situ) PMID:16602821
- Actc1 (actin, alpha, cardiac muscle 1): (TS23, RNA in situ) PMID:16602821
- Eif2b3: (TS23, RNA in situ) PMID:16602821
- Neurod6: (TS23, RNA in situ) PMID:19386638
- Sfrp1: (TS23, RNA in situ) PMID:16602821; (TS23, RNA in situ) PMID:11731256; 2 more
- Pdzk1ip1: (TS23, RNA in situ) PMID:16602821
- Lcor: (TS20, RNA in situ) PMID:20436479; (TS22, RNA in situ) PMID:20436479; 1 more
- Psmg1: (TS23, RNA in situ) PMID:16602821
- Lef1: (TS22, RNA in situ) PMID:20436479; (TS20, RNA in situ) PMID:20436479; 1 more
- Lamb3: (TS23, RNA in situ) PMID:16602821
- Acot7: (TS23, RNA in situ) PMID:16602821
- Foxg1: (TS23, RNA in situ) PMID:16602821; (TS23, RNA in situ) PMID:19386638; 4 more
- Bmp7: (TS23, RNA in situ) PMID:16602821
- Emx1: (TS23, RNA in situ) PMID:19386638
- Zfp704: (TS23, RNA in situ) PMID:16602821
- Trim28: (TS23, RNA in situ) PMID:16602821
- Mbip (MAP3K12 binding inhibitory protein 1): (TS20, RNA in situ) PMID:18799682
- Ppp6r2 (protein phosphatase 6, regulatory subunit 2): (TS23, RNA in situ) PMID:16602821
- Ubn2: (TS23, RNA in situ) PMID:16602821
- Gna13: (TS23, RNA in situ) PMID:16602821
- Prune1: (TS23, RNA in situ) PMID:16602821
- Foxo1: (TS23, RNA in situ) PMID:16602821
- Foxi2: (TS24, RNA in situ) PMID:16289364
- Ccl25: (TS23, RNA in situ) PMID:16602821
- Zic3: (TS20, RNA in situ) PMID:20436479; (TS22, RNA in situ) PMID:20436479; 1 more
- Fxn: (TS24, RNA in situ) PMID:9331900; (TS22, RNA in situ) PMID:9241270; 2 more
- Slc30a10: (TS23, RNA in situ) PMID:16602821
- Chgb: (TS23, RNA in situ) PMID:16602821
- Camkk1 (calcium/calmodulin-dependent protein kinase kinase 1, alpha): (TS23, RNA in situ) PMID:16602821
- Bmp15: (TS23, RNA in situ) PMID:16602821
- Atg4c: (TS23, RNA in situ) PMID:16602821
- Creb3l4: (TS23, RNA in situ) PMID:16602821
- Cnn2: (TS23, RNA in situ) PMID:16602821
- Wdr13: (TS23, RNA in situ) PMID:16602821
- Ccl2: (TS23, RNA in situ) PMID:16602821
- Foxp3: (TS23, RNA in situ) PMID:16602821
- Map3k2: (TS23, RNA in situ) PMID:16602821
- Spc25: (TS20, RNA in situ) PMID:20436479; (TS22, RNA in situ) PMID:20436479; 1 more
- Maob: (TS23, RNA in situ) PMID:16602821
- Abcb1a: (TS23, RNA in situ) PMID:16602821
- Foxc2: (TS23, RNA in situ) PMID:16602821
- Stx4a: (TS23, RNA in situ) PMID:16602821
- Jph4: (TS23, RNA in situ) PMID:16602821
- Drd4: (TS23, RNA in situ) PMID:16602821
- Sema4f: (TS24, RNA in situ) PMID:20436479; (TS24, RNA in situ) PMID:21945643; 4 more
- Hspa12a: (TS23, RNA in situ) PMID:16602821
- Pcp4: (TS23, RNA in situ) PMID:16602821
- Sstr4: (TS23, RNA in situ) PMID:16602821
- Acad11: (TS23, RNA in situ) PMID:16602821
- Dpysl2: (TS23, RNA in situ) PMID:16602821
- Spry2: (TS22, RNA in situ) PMID:20436479; (TS20, RNA in situ) PMID:20436479; 1 more
- Col20a1: (TS23, RNA in situ) PMID:16602821
- Tbx2: (TS22, RNA in situ) PMID:20436479; (TS20, RNA in situ) PMID:20436479; 1 more
- Naa25: (TS22, immunohistochemistry) PMID:22101279
- Arf6: (TS23, RNA in situ) PMID:16602821
- Dusp12 (dual specificity phosphatase 12): (TS23, RNA in situ) PMID:16602821
- Ptprz1: (TS23, RNA in situ) PMID:16602821
- Mfng: (TS22, RNA in situ) PMID:20436479; (TS20, RNA in situ) PMID:20436479; 1 more
- Cables1: (TS23, RNA in situ) PMID:16602821
- Insm1: (TS20, RNA in situ) PMID:20436479; (TS22, RNA in situ) PMID:20436479; 2 more
- Cbx5: (TS23, RNA in situ) PMID:16602821
- Dmtn: (TS23, RNA in situ) PMID:16602821
- Rhoj: (TS23, RNA in situ) PMID:16602821
- Cckbr: (TS23, RNA in situ) PMID:16602821
- Mpdz: (TS23, RNA in situ) PMID:16602821
- Pirb (paired Ig-like receptor B): (TS22, immunohistochemistry) PMID:24449409
- Camk2g: (TS23, RNA in situ) PMID:16602821
- Trim2: (TS23, RNA in situ) PMID:16602821
- Pou3f4: (TS20, RNA in situ) PMID:11356266; (TS20, RNA in situ) PMID:9247261; 4 more
- Akap9: (TS23, RNA in situ) PMID:16602821
- Cln3: (TS23, RNA in situ) PMID:16602821
- Rexo1 (REX1, RNA exonuclease 1): (TS23, RNA in situ) PMID:16602821
- Otx1: (TS23, RNA in situ) PMID:19386638; (TS23, RNA in situ) PMID:16602821
- Bmerb1: (TS20, RNA in situ) PMID:25099998
- Dtnbp1: (TS23, RNA in situ) PMID:16602821
- Kitl: (TS20, RNA in situ) PMID:11165475
- Zmynd15 (zinc finger, MYND-type containing 15): (TS23, RNA in situ) PMID:16602821
- Clu: (TS23, RNA in situ) PMID:16602821
- Ophn1: (TS23, RNA in situ) PMID:16602821
- Top2b: (TS23, RNA in situ) PMID:16602821
- Fyco1: (TS23, RNA in situ) PMID:16602821
- Plp2: (TS23, RNA in situ) PMID:16602821
- Rheb: (TS23, RNA in situ) PMID:16602821
- Kif5a: (TS23, RNA in situ) PMID:16602821
- Kirrel1: (TS24, RNA in situ) PMID:22205279
- Dmbx1: (TS20, RNA in situ) PMID:20436479; (TS24, RNA in situ) PMID:20436479; 2 more
- Boc: (TS23, RNA in situ) PMID:16602821; (TS21, RNA in situ) PMID:11891987; 1 more
- Fbxw2: (TS23, RNA in situ) PMID:16602821
- Eef1a1: (TS23, RNA in situ) PMID:16602821
- Bcl2l2: (TS23, RNA in situ) PMID:16602821
- Prpf40a: (TS23, RNA in situ) PMID:16602821
- Ccr5 (C-C motif chemokine receptor 5): (TS23, RNA in situ) PMID:16602821
- Uchl1: (TS23, RNA in situ) PMID:16602821
- F2rl2: (TS23, RNA in situ) PMID:16602821
- Apoe: (TS23, RNA in situ) PMID:16602821
- Myo1b: (TS23, RNA in situ) PMID:16602821
- Chn2: (TS23, RNA in situ) PMID:16602821
- Spock3: (TS23, RNA in situ) PMID:16602821
- Cnot9 (CCR4-NOT transcription complex, subunit 9): (TS22, knock-in reporter) PMID:21741365
- Hdac10: (TS23, RNA in situ) PMID:16602821
- Srf: (TS20, RNA in situ) PMID:20436479; (TS24, RNA in situ) PMID:20436479; 1 more
- Cadm1: (TS23, RNA in situ) PMID:16602821
- Maoa: (TS23, RNA in situ) PMID:16602821
- Phox2a: (TS23, RNA in situ) PMID:19386638
- Pacsin1: (TS23, RNA in situ) PMID:16602821
- Tgfbr1: (TS20, RNA in situ) PMID:20436479; (TS24, RNA in situ) PMID:20436479; 1 more
- Ndn: (TS20, RNA in situ) PMID:14643685; (TS22, immunohistochemistry) PMID:23785149
- Unc13b: (TS23, RNA in situ) PMID:16602821
- Igdcc3: (TS23, RNA in situ) PMID:16602821; (TS20, RNA in situ) PMID:20436479; 2 more
- Cpe: (TS23, RNA in situ) PMID:16602821
- Col9a2: (TS23, RNA in situ) PMID:16602821
- Cxcr5: (TS23, RNA in situ) PMID:16602821
- Dgkg: (TS23, RNA in situ) PMID:16602821
- Prkn: (TS23, RNA in situ) PMID:16602821
- Fzd1 (frizzled class receptor 1): (TS20, RNA in situ) PMID:17582687
- Gak: (TS23, RNA in situ) PMID:16602821
- Tymp: (TS23, RNA in situ) PMID:16602821
- Dnmt1: (TS23, RNA in situ) PMID:16602821
- Gsn: (TS23, RNA in situ) PMID:16602821
- Crabp1: (TS23, RNA in situ) PMID:19386638
- Hnrnpab: (TS23, RNA in situ) PMID:16602821
- Rogdi: (TS23, RNA in situ) PMID:16602821
- Eif2b4: (TS23, RNA in situ) PMID:16602821
- Arx: (TS23, RNA in situ) PMID:11971879; (TS20, RNA in situ) PMID:20436479; 5 more
- Cyfip2: (TS23, RNA in situ) PMID:16602821
- Efna2: (TS23, RNA in situ) PMID:16602821
- Robo3: (TS20, RNA in situ) PMID:20436479; (TS22, RNA in situ) PMID:20436479; 3 more
- Rbm39: (TS23, RNA in situ) PMID:16602821
- Adgrv1: (TS22, RNA in situ) PMID:20436479; (TS24, RNA in situ) PMID:20436479; 1 more
- Nsmf: (TS23, RNA in situ) PMID:16602821
- Washc3 (WASH complex subunit 3): (TS23, RNA in situ) PMID:16602821
- Prnp: (TS23, RNA in situ) PMID:16602821
- Casp6: (TS23, RNA in situ) PMID:16602821
- Btbd8: (TS23, RNA in situ) PMID:16602821
- Cxcl1: (TS23, RNA in situ) PMID:16602821
- Hace1: (TS23, RNA in situ) PMID:16602821
- Bcl10 (B cell leukemia/lymphoma 10): (TS23, RNA in situ) PMID:16602821; (TS23, RNA in situ) PMID:10187770
- Olig1: (TS21, RNA in situ) PMID:11091082; (TS23, RNA in situ) PMID:16602821; 1 more
- Nsf: (TS23, RNA in situ) PMID:16602821
- Alms1: (TS23, RNA in situ) PMID:16602821
- Phc2: (TS25, RNA in situ) PMID:15580621; (TS21, RNA in situ) PMID:15580621
- Adamts5: (TS23, RNA in situ) PMID:19386638
- Fbxl5 (F-box and leucine-rich repeat protein 5): (TS23, RNA in situ) PMID:16602821
- Cdh22 (cadherin 22): (TS23, RNA in situ) PMID:16602821
- Enpp1: (TS23, RNA in situ) PMID:16602821
- Sesn2: (TS23, RNA in situ) PMID:16602821
- Grm8: (TS23, RNA in situ) PMID:16602821
- Hes1 (hes family bHLH transcription factor 1): (TS23, RNA in situ) PMID:16602821; (TS23, RNA in situ) PMID:19386638
- Mbd2: (TS23, RNA in situ) PMID:16602821
- Bmp1: (TS23, RNA in situ) PMID:16602821
- Gja4: (TS23, RNA in situ) PMID:16602821
- Ly6h (lymphocyte antigen 6 family member H): (TS23, RNA in situ) PMID:16602821
- Nr2e1: (TS23, RNA in situ) PMID:19386638
- Herc3: (TS23, RNA in situ) PMID:16602821
- Pdyn (prodynorphin): (TS23, RNA in situ) PMID:16602821
- Krt18: (TS23, RNA in situ) PMID:16602821
- Nisch: (TS23, RNA in situ) PMID:16602821
- Irs4: (TS20, RNA in situ) PMID:20436479
- Eef1e1: (TS23, RNA in situ) PMID:16602821
- Rps6ka1: (TS23, RNA in situ) PMID:16602821
- Igfbp5: (TS22, RNA in situ) PMID:20436479; (TS20, RNA in situ) PMID:20436479; 2 more
- Cdh15: (TS23, RNA in situ) PMID:16602821
- Akt3: (TS23, RNA in situ) PMID:16602821
- Cc2d1a: (TS20, RNA in situ) PMID:16033914
- Hacd4 (3-hydroxyacyl-CoA dehydratase 4): (TS23, RNA in situ) PMID:16602821
- Foxm1: (TS23, RNA in situ) PMID:16602821; (TS22, RNA in situ) PMID:21194568
- Ofd1: (TS24, RNA in situ) PMID:11179005; (TS22, RNA in situ) PMID:11179005
- Efna4: (TS23, RNA in situ) PMID:16602821
- Robo2: (TS23, RNA in situ) PMID:16602821; (TS20, immunohistochemistry) PMID:19366869
- Grhl1 (grainyhead like transcription factor 1): (TS23, RNA in situ) PMID:16602821
- Tspan7: (TS23, RNA in situ) PMID:16602821
- Fstl5: (TS23, RNA in situ) PMID:16602821
- Rab5b: (TS23, RNA in situ) PMID:16602821
- D630045J12Rik (RIKEN cDNA D630045J12 gene): (TS23, RNA in situ) PMID:16602821
- Ackr5: (TS23, RNA in situ) PMID:16602821
- Trp53: (TS23, RNA in situ) PMID:16602821
- Lhx1os: (TS22, RNA in situ) PMID:20436479; (TS20, RNA in situ) PMID:20436479; 1 more
- Tlx3: (TS23, RNA in situ) PMID:16602821
- Atmin: (TS23, RNA in situ) PMID:16602821
- Parp2: (TS23, RNA in situ) PMID:16602821
- Piezo1: (TS22, RNA in situ) PMID:38411929; (TS26, RNA in situ) PMID:38411929; 2 more
- Ern2: (TS23, RNA in situ) PMID:16602821
- Snap91: (TS23, RNA in situ) PMID:16602821
- Erdr1y: (TS23, RNA in situ) PMID:16602821
- Lrig2: (TS23, RNA in situ) PMID:16602821
- Ndst3 (N-deacetylase/N-sulfotransferase (heparan glucosaminyl) 3): (TS23, RNA in situ) PMID:16602821
- Pttg1: (TS23, RNA in situ) PMID:16602821
- Slc1a1: (TS23, RNA in situ) PMID:16602821
- Slc12a5: (TS23, RNA in situ) PMID:16602821
- Bmper: (TS22, RNA in situ) PMID:20436479; (TS24, RNA in situ) PMID:20436479; 1 more
- Epha2: (TS23, RNA in situ) PMID:16602821
- Cysltr1: (TS23, RNA in situ) PMID:16602821
- Bmpr1b: (TS20, RNA in situ) PMID:7750489; (TS23, RNA in situ) PMID:16602821
- Cdkl3: (TS23, RNA in situ) PMID:20347982
- Etv5 (ets variant 5): (TS23, RNA in situ) PMID:16602821
- Nsg1 (neuron specific gene family member 1): (TS23, RNA in situ) PMID:16602821
- Septin3: (TS23, RNA in situ) PMID:16602821
- Plcxd2: (TS23, RNA in situ) PMID:16602821
- Wnt7a: (TS23, RNA in situ) PMID:16602821; (TS22, RNA in situ) PMID:20436479; 2 more
- Hes5: (TS20, RNA in situ) PMID:20436479; (TS20, RNA in situ) PMID:19386638; 3 more
- Crygb: (TS23, RNA in situ) PMID:16602821
- Sim1: (TS24, RNA in situ) PMID:20436479; (TS23, RNA in situ) PMID:19386638; 3 more
- Nrp2: (TS23, RNA in situ) PMID:16602821; (TS23, RNA in situ) PMID:19386638
- Penk: (TS23, RNA in situ) PMID:19386638; (TS23, RNA in situ) PMID:16602821
- Dcx: (TS21, RNA in situ) PMID:10533048; (TS20, RNA in situ) PMID:20436479; 5 more
- Nol3: (TS22, RNA in situ) PMID:20436479; (TS24, RNA in situ) PMID:20436479; 1 more
- Bicd2: (TS23, RNA in situ) PMID:16602821
- Chst7: (TS21, RT-PCR) PMID:18079434
- Sema4d: (TS23, RNA in situ) PMID:16602821
- Cln6: (TS23, RNA in situ) PMID:16602821
- Hacd3: (TS23, RNA in situ) PMID:16602821
- Cdk4 (cyclin dependent kinase 4): (TS23, RNA in situ) PMID:16602821
- Ccna2: (TS23, RNA in situ) PMID:16602821
- Bcl6 (B cell leukemia/lymphoma 6): (TS23, RNA in situ) PMID:16602821
- Rubcn: (TS23, RNA in situ) PMID:16602821
- Ccrl2: (TS23, RNA in situ) PMID:16602821
- Wnt9a: (TS20, RNA in situ) PMID:20436479; (TS22, RNA in situ) PMID:20436479; 1 more
- Mettl2: (TS23, RNA in situ) PMID:16602821
- Pnkd: (TS23, RNA in situ) PMID:16602821
- Serpinf1: (TS23, RNA in situ) PMID:16602821
- Ywhaz: (TS23, RNA in situ) PMID:16602821
- Psmb1: (TS23, RNA in situ) PMID:16602821
- Gtpbp2: (TS23, RNA in situ) PMID:16602821
- Grtp1: (TS23, RNA in situ) PMID:16602821
- Mrps16: (TS23, RNA in situ) PMID:16602821
- Cdk5r1: (TS20, RNA in situ) PMID:8090221; (TS23, RNA in situ) PMID:16602821
- Bdnf: (TS23, RNA in situ) PMID:16602821
- Id1: (TS20, RNA in situ) PMID:7637581
- Dhx57: (TS23, RNA in situ) PMID:16602821
- Prkar2b: (TS23, RNA in situ) PMID:16602821
- Pofut3: (TS23, RNA in situ) PMID:16602821
- Cd86: (TS23, RNA in situ) PMID:16602821
- Bbs4: (TS23, RNA in situ) PMID:16602821
- Eif4e3: (TS23, RNA in situ) PMID:16602821
- Apc: (TS23, RNA in situ) PMID:16602821
- C130023C23Rik: (TS23, RNA in situ) PMID:16602821
- Map1b: (TS23, RNA in situ) PMID:16602821
- Efnb1: (TS24, RNA in situ) PMID:20436479; (TS23, RNA in situ) PMID:16602821; 2 more
- Trpv4: (TS23, RNA in situ) PMID:16602821
- Aff2: (TS23, RNA in situ) PMID:16602821
- Atp9a: (TS23, RNA in situ) PMID:16602821
- Unc5c: (TS23, RNA in situ) PMID:16602821
- Ndufb11: (TS23, RNA in situ) PMID:16602821
- Oprl1: (TS20, RNA in situ) PMID:20436479; (TS22, RNA in situ) PMID:20436479; 1 more
- Thsd4 (thrombospondin, type I, domain containing 4): (TS20, RNA in situ) PMID:20436479; (TS22, RNA in situ) PMID:20436479; 1 more
- Epha5: (TS20, RNA in situ) PMID:9221918; (TS20, RNA in situ) PMID:20436479; 3 more
- Ppfia4: (TS23, RNA in situ) PMID:16602821
- Tbata: (TS23, RNA in situ) PMID:16602821
- Sufu: (TS23, RNA in situ) PMID:16602821
- Pts: (TS23, RNA in situ) PMID:16602821
- Dok5: (TS23, RNA in situ) PMID:16602821
- Gabrg2: (TS23, RNA in situ) PMID:16602821
- Adra2c: (TS23, RNA in situ) PMID:16602821
- Dpy19l1: (TS22, RNA in situ) PMID:22028030; (TS22, immunohistochemistry) PMID:22028030
- Chrna3: (TS23, RNA in situ) PMID:16602821
- Ncoa1: (TS22, RNA in situ) PMID:20436479; (TS24, RNA in situ) PMID:20436479; 1 more
- Pemt: (TS23, RNA in situ) PMID:16602821
- Vps13a: (TS23, RNA in situ) PMID:16602821
- Klk8: (TS23, RNA in situ) PMID:16602821
- Cemip2: (TS22, RNA in situ) PMID:20436479; (TS24, RNA in situ) PMID:20436479; 1 more
- Pou3f1: (TS20, RNA in situ) PMID:9247261; (TS20, RNA in situ) PMID:19386638
- Otx2: (TS20, RNA in situ) PMID:20436479; (TS20, RNA in situ) PMID:19386638; 3 more
- Efna1: (TS23, RNA in situ) PMID:16602821
- Tlr2: (TS23, RNA in situ) PMID:16602821
- Snca: (TS23, RNA in situ) PMID:16602821
- BC031181: (TS23, RNA in situ) PMID:16602821
- Mdk: (TS23, RNA in situ) PMID:16602821
- Rcan2: (TS23, RNA in situ) PMID:16602821
- Fam234b: (TS23, RNA in situ) PMID:16602821
- Hey1: (TS23, RNA in situ) PMID:19386638
- Cep120 (centrosomal protein 120): (TS23, RNA in situ) PMID:16602821
- Arpc1b: (TS23, RNA in situ) PMID:16602821
- Vim: (TS22, RNA in situ) PMID:21194568; (TS22, RNA in situ) PMID:20436479; 2 more
- Gstm7: (TS23, RNA in situ) PMID:16602821
- Eif2b1: (TS23, RNA in situ) PMID:16602821
- Runx1t1: (TS23, RNA in situ) PMID:16602821
- Xpo4: (TS23, RNA in situ) PMID:16602821
- Foxa1: (TS23, RNA in situ) PMID:16602821
- Grm1: (TS23, RNA in situ) PMID:16602821
- Mir124-2hg: (TS22, RNA in situ) PMID:20436479; (TS24, RNA in situ) PMID:20436479; 1 more
- Dusp16: (TS23, RNA in situ) PMID:16602821
- Mrps22: (TS23, RNA in situ) PMID:16602821
- Abcb7: (TS23, RNA in situ) PMID:16602821
- Fam107a: (TS24, RNA in situ) PMID:20436479; (TS20, RNA in situ) PMID:20436479; 1 more
- Gabbr1: (TS23, RNA in situ) PMID:16602821
- Zfp322a: (TS23, RNA in situ) PMID:16602821
- Kcnj9: (TS23, RNA in situ) PMID:16602821
- Cfdp1: (TS23, RNA in situ) PMID:16602821
- Ctnnd1: (TS23, RNA in situ) PMID:16602821
- Ddx17: (TS23, RNA in situ) PMID:16602821
- Nudt9 (nudix hydrolase 9): (TS23, RNA in situ) PMID:16602821
- Foxa3: (TS23, RNA in situ) PMID:16602821
- Ceacam14: (TS23, RNA in situ) PMID:16602821
- Zfhx3: (TS23, RNA in situ) PMID:16602821
- Aup1: (TS23, RNA in situ) PMID:16602821
- Rab18: (TS23, RNA in situ) PMID:16602821
- Col9a3: (TS23, RNA in situ) PMID:16602821
- Rac1: (TS23, RNA in situ) PMID:16602821
- Dpy19l4: (TS27, RNA in situ) PMID:11297529
- Slc13a3: (TS23, RNA in situ) PMID:16602821
- Reln: (TS23, RNA in situ) PMID:16602821; (TS22, immunohistochemistry) PMID:12925587
- Slc1a6 (solute carrier family 1 (high affinity aspartate/glutamate transporter), member 6): (TS23, RNA in situ) PMID:16602821
- Acvr1: (TS24, RNA in situ) PMID:20436479; (TS23, RNA in situ) PMID:16602821; 2 more
- Aspa: (TS23, RNA in situ) PMID:16602821
- Fgfrl1: (TS23, RNA in situ) PMID:16602821
- Slc23a2: (TS23, RNA in situ) PMID:16602821
- Osbpl1a: (TS23, RNA in situ) PMID:16602821
- Fam193b: (TS23, RNA in situ) PMID:16602821
- Cdh20: (TS23, RNA in situ) PMID:16602821
- E2f8: (TS23, RNA in situ) PMID:16602821
- Pdcd10: (TS22, RNA in situ) PMID:16455310
- Cplx1: (TS23, RNA in situ) PMID:16602821
- Ly6k: (TS23, RNA in situ) PMID:16602821
- Prr12: (TS23, RNA in situ) PMID:16602821
- Chic1: (TS23, RNA in situ) PMID:16602821
- Mtmr7: (TS23, RNA in situ) PMID:16602821
- Lbhd2: (TS20, RNA in situ) PMID:20436479; (TS24, RNA in situ) PMID:20436479; 1 more
- Dpf1: (TS23, RNA in situ) PMID:16602821
- Prodh: (TS23, RNA in situ) PMID:16602821
- Rps27: (TS23, RNA in situ) PMID:16602821
- Smu1: (TS23, RNA in situ) PMID:16602821
- Cux2 (cut-like homeobox 2): (TS23, RNA in situ) PMID:18250082; (TS21, RNA in situ) PMID:18250082
- Pnoc: (TS23, RNA in situ) PMID:16602821
- D130043K22Rik: (TS21, RNA in situ) PMID:16600991
- Lhx8: (TS24, RNA in situ) PMID:20436479; (TS20, RNA in situ) PMID:20436479; 2 more
- Medag: (TS23, RNA in situ) PMID:16602821
- Rgs9: (TS23, RNA in situ) PMID:16602821
- Sema6d: (TS20, RNA in situ) PMID:20436479; (TS23, RNA in situ) PMID:16602821; 2 more
- Rxrg: (TS23, RNA in situ) PMID:19386638; (TS21, RNA in situ) PMID:8199055
- Asb5: (TS23, RNA in situ) PMID:16602821
- Gad1: (TS20, RNA in situ) PMID:23415800; (TS20, RNA in situ) PMID:8954733; 5 more
- Lhx9: (TS20, RNA in situ) PMID:9880598; (TS20, RNA in situ) PMID:20436479; 4 more
- Stradb: (TS23, RNA in situ) PMID:16602821
- Rbfox3: (TS23, RNA in situ) PMID:16602821
- Kiz: (TS23, RNA in situ) PMID:16602821
- Pou5f1: (TS23, RNA in situ) PMID:16602821
- Trib2: (TS23, RNA in situ) PMID:16602821
- Blk (Blk proto-oncogene, Src family tyrosine kinase): (TS23, RNA in situ) PMID:16602821
- Nxph1: (TS23, RNA in situ) PMID:19386638
- Wnk1: (TS23, RNA in situ) PMID:16602821
- Chat: (TS23, RNA in situ) PMID:16602821
- Dgkb: (TS23, RNA in situ) PMID:16602821
- Dusp8: (TS23, RNA in situ) PMID:16602821
- Ascl1: (TS22, immunohistochemistry) PMID:15548580; (TS21, RNA in situ) PMID:20058311; 7 more
- Fgf15: (TS22, RNA in situ) PMID:20436479; (TS20, RNA in situ) PMID:20436479; 1 more
- Plxna1: (TS23, RNA in situ) PMID:16602821
- Marcksl1: (TS23, RNA in situ) PMID:16602821
